Organism: Homo sapiens
Source: Harmonizome dataset HPO Gene-Disease Associations
Set type: phenotype
Association: gene-phenotype associations by mapping disease genes to disease phenotypes
Measurement: association by data aggregation

Genes (14):
- AP3B1 (adaptor related protein complex 3 subunit beta 1)
- COL3A1 (collagen type III alpha 1 chain)
- CTSC (cathepsin C)
- EDAR (ectodysplasin A receptor)
- EDARADD (EDAR associated via death domain)
- ELANE (elastase, neutrophil expressed)
- FERMT1 (FERM domain containing kindlin 1)
- ITGB2 (integrin subunit beta 2)
- LYST (lysosomal trafficking regulator)
- NOTCH2 (notch receptor 2)
- OCRL (OCRL inositol polyphosphate-5-phosphatase)
- PLG (plasminogen)
- SLC35C1 (solute carrier family 35 member C1)
- TRAF6 (TNF receptor associated factor 6)

Set: periodontitis
Inflammation and loss of connective tissues supporting or surrounding the teeth. This may involve any part of the PERIODONTIUM. Periodontitis is currently classified by disease progression (CHRONIC PERIODONTITIS; AGGRESSIVE PERIODONTITIS) instead of age of onset. (From 1999 International Workshop for a Classification of Periodontal Diseases and Conditions, American Academy of Periodontology) (Experimental Factor Ontology, EFO_0000649)
Link: http://compbio.charite.de/hpoweb/showterm?id=HP:0000704
